# Infection in children

Organism: Homo sapiens
Source: Enrichr library DisGeNET
Set type: genes associated with a disease
Resource: https://www.disgenet.org

Genes (12):
ACE, CHIT1, IFNGR1, IFNL3, IL6, LEPR, LMLN, MBL2, MSMB, MST1, PRSS57, TMPRSS13
